Gene set: heterochromatin (GO:0000792)
Organism: Drosophila melanogaster
Source: FlyEnrichr library GO Cellular Component 2018
Set type: genes annotated to a Gene Ontology cellular component

Genes (42):
- ADD1 (ADD domain-containing protein 1)
- blanks (blanks)
- Cap-G (Chromosome associated protein G)
- CG2129 (uncharacterized protein)
- CG7137 (uncharacterized protein)
- crol (crooked legs)
- D1 (D1 chromosomal protein)
- dmt (dalmatian)
- Dp1 (Dodeca-satellite-binding protein 1)
- e(y)3 (enhancer of yellow 3)
- Hmr (Hybrid male rescue)
- Hmt4-20 (Histone methyltransferase 4-20)
- HP1b (Heterochromatin Protein 1b)
- HP4 (Heterochromatin protein 4)
- HP5 (Heterochromatin protein 5)
- HP6 (Heterochromatin protein 6)
- Hr83 (Hormone receptor 83)
- Hrb87F (Heterogeneous nuclear ribonucleoprotein at 87F)
- Kdm4A (Lysine demethylase 4A)
- l(3)neo38 (lethal (3) neo38)
- Lhr (Lethal hybrid rescue)
- mei-S332 (meiotic from via Salaria 332)
- neb (nebbish)
- NSD (Nuclear receptor binding SET domain protein)
- Odj (Oddjob)
- Orc2 (Origin recognition complex subunit 2)
- piwi (P-element induced wimpy testis)
- prod (proliferation disrupter)
- rhi (rhino)
- Rif1 (Rap1 interacting factor 1)
- SA1 (Stromalin 1)
- Su(var)2-HP2 (Su(var)2-HP2)
- Su(var)205 (Suppressor of variegation 205)
- Su(var)3-7 (Suppressor of variegation 3-7)
- Su(var)3-9 (Suppressor of variegation 3-9)
- SuUR (Suppressor of Under-Replication)
- Tlk (Tousled-like kinase)
- Trl (Trithorax-like)
- Ubc6 (Ubiquitin conjugating enzyme 6)
- vtd (verthandi)
- woc (without children)
- XNP (XNP)
